S-adenosyl-L-methionine:S-adenosyl-L-homocysteine antiporter activity
Gallus gallus, Gene Ontology annotations

Catalysis of the reaction: S-adenosyl-L-homocysteine(out) + S-adenosyl-L-methionine(in) = S-adenosyl-L-homocysteine(in) + S-adenosyl-L-methionine(out).

Identifier: GO:0180003
Parent terms: is a S-adenosyl-L-methionine transmembrane transporter activity; is a amino acid transmembrane transporter activity; is a purine nucleoside transmembrane transporter activity; is a antiporter activity; is a carboxylic acid transmembrane transporter activity; is a modified amino acid transmembrane transporter activity
Aspect: molecular function
Evidence codes: IEA electronic annotation

Genes annotated directly (1):
- SLC25A26 (solute carrier family 25 member 26): enables, IEA
